# protein import into nucleus

Organism: Homo sapiens
Source: Harmonizome dataset GO Biological Process Annotations 2023
Set type: biological process
Association: gene-biological process associations from curated gene annotations
Measurement: association by literature curation

The directed movement of a protein from the cytoplasm to the nucleus. (Gene Ontology, GO_0006606)

Genes (80):
NXT2, NXT1, PRICKLE1, POM121L2, RANBP17, MMP12, BCL3, APLP2, E2F3, POM121, TSC2, RPAIN, KPNB1, FAM53C, NUP88, EIF4ENIF1, HEATR3, IPO8, NUTF2, RAN, PHB2, RANBP2, STAT3, SYK, TNPO2,
PPP1R10, AKT1, NUP107, NUP214, STK4, APPL1, IPO5, NUP35, IPO7, NUP133, POM121B, RGPD8, NUP93, IPO4, NUP85, RANGRF, NUP62, STK3, IPO9, KPNA3, FAM53B, RANBP6, PTTG1IP, KPNA5, RGPD4,
RGPD5, FAM53A, IPO11, IPO13, NPAP1, NUP54, POM121C, TPR, HIKESHI, TNPO3, NUP98, CBLB, GCKR, KPNA2, KPNA1, NUP153, TNPO1, RPL17, NUP155, AKIRIN2, RGPD1, KPNA6, RGPD3, NUP50, CSE1L,
SEC13, KPNA4, KPNA7, SPRN, NUP188

Link: http://amigo.geneontology.org/amigo/term/GO_0006606
